# regulation of mitotic cell cycle

Organism: Xenopus laevis
Source: Gene Ontology annotations
Aspect: biological process
Evidence codes: IEA electronic annotation; IMP mutant phenotype; ISS sequence or structural similarity

Any process that modulates the rate or extent of progress through the mitotic cell cycle.

Genes annotated directly (5):
- cdk10.L (cyclin-dependent kinase 10 L homeolog): acts upstream of or within, IEA
- cdkn1a.L (cyclin-dependent kinase inhibitor 1A L homeolog): acts upstream of or within, IEA
- cdkn1a.S (cyclin-dependent kinase inhibitor 1A S homeolog): acts upstream of or within, IEA
- ints13.S (integrator complex subunit 13 S homeolog): acts upstream of or within, IMP PMID:15737938
- mcidas.S (multiciliate differentiation and DNA synthesis associated cell cycle protein S homeolog): acts upstream of or within, ISS

Further genes annotated to more specific terms (74):
abraxas1.S, anapc15.L, anapc4.L, app.L, atm.L, aurkb.L, aurkb.S, babam1.L, babam2.L, bora.S, brcc3.L, brinp1.L, brinp1.S, brinp2.L, brinp2.S, brinp3.L, brinp3.S, bub1.L, bub1b.L, ccnd1.L, cdc25c.S, cdc7.L, cenpe.L, chek1.S, chfr.L,
chmp4c.L, clspn.S, cul3.L, cul3.S, donson.L, dtl.L, dtl.S, dusp1.L, dusp1.S, fbxo31.L, fbxo31.S, fbxo43.L, fbxo43.S, fbxo5.L, fbxo5.S, htr1a.L, kntc1.L, mad1l1.L, mad2l1.L, mad2l1.S, mad2l2.S, nabp2.L, nabp2.S, nbn.L, ndc80.S,
nsmce2.L, pkmyt1.S, plk1.S, prkdc.L, prmt2.L, prmt5.S, spdl1.L, spdl1.S, taok1.L, taok1.S, taok2.L, taok3.L, ticrr.L, ticrr.S, tipin.L, tpr.S, wee2.L, XB5832479.L, XB5832479.S, zfp36l2.L, zfp36l2.S, znf207.S, zw10.L, zwilch.S

Identifier: GO:0007346
Synonyms: mitotic cell cycle modulation; mitotic cell cycle regulation; modulation of mitotic cell cycle progression; regulation of mitotic cell cycle progression; regulation of progression through mitotic cell cycle
Parent terms: is a regulation of cell cycle
Regulates: regulates mitotic cell cycle
Child terms with annotated genes: regulation of mitotic nuclear division (28); regulation of mitotic cell cycle, embryonic (3); negative regulation of mitotic cell cycle (55); positive regulation of mitotic cell cycle (8); regulation of mitotic cell cycle phase transition (60); regulation of mitotic spindle checkpoint (5)
